Organism: Homo sapiens
Source: ChEA3 tissue library, prostate
Content: genes co-expressed with the factor in samples of this tissue

Co-expressed genes (300):
ZNF761, ZNF808, ZNF611, ZNF549, CTD-2245F17.3, ZNF765, ZNF529, SUZ12P1, ZNF383, FRRS1L, ZNF525, ZNF345, ZNF844, SBF2, TAOK1, ZNF564, TMEM192, POLR1HASP, SCIMP, ZNF442, ZNF702P, ZNF546, TPM3P9, SUGT1, IPO5P1,
ZNF320, ZNF154, SLC35A3, PUS7L, DNAL1, USP49, ZC3H6, ZNF280D, ZFP14, STX17, ZNF616, MINDY2, ZNF382, LRRC37BP1, BMS1P1, ZNF493, ZNF708, LILRA2, ZNF626, ZNF548, ZNF44, GCC2, ZNF347, ZNF254, ZNF506,
ZNF141, ZNF613, ZNF431, ZNF573, SLC38A6, PDXDC1, ZNF426, ABRAXAS1, WHAMMP3, ZNF268, ZNF829, ZNF675, ZNF766, TIMM23B, KIF27, ZNF283, TET1, ZBTB44, ZNF891, SIGLEC10, SLITRK5, ZNF701, TSPAN10, HAPSTR1, EPC1,
RP11-726G1.1, ZNF773, GTF2IP7, ZNF880, RAB27B, SYNJ2BP, HYCC2, ZNF321P, ZNF43, ZNF429, TPTEP1, IFT38, TCTN2, ZNF788P, CENPC, USF3, ZNF417, ROCK1, GRK3, ZNF37A, KRABD5, TPTE2P2, ZNF518A, PLEKHM3, SLC25A16,
PPM1K, NANOG, FAM47E, TEX9, METTL15, SMIM8, P2RX7, EFCAB13, ZNF566, ZNF551, TAB3, FAM153B, ZNF470, UBE2Q2P2, ZNF33B, ZNF793, GK5, ZNF528, DMAC2L, SLC71A3P, RP11-252A24.2, SMAD4, LRP2BP, LRRC37B, ZNF674,
WHAMMP2, DPY19L3, ALG11, CTD-2026D20.3, ZNF790, TMEM161B, MYO9A, MRPS31P5, ZNF850, ACVR2B, CCDC180, CDKL5, BIRC6, ZNF69, SMIM31, HMBOX1, ZNF329, ZSCAN5A, DISC1, BCLAF3, ZNF570, THUMPD1, SFT2D2, ZNF486, PARGP1,
ZNF557, PCCA, UBE2Q2P1, ZNF665, PDXDC2P, ZC3H12B, IKZF3, HOMER2, ZNF785, EMP2, ZNF264, ZNF124, RSPH3, TTC3, FAM227A, SENP6, EFHC1, ZFP30, FRK, HLA-L, LINC00680, FBXO24, SETDB2, ZNF85, NOTCH2NLA,
CCPG1, ZNF106, CDH6, CCDC171, ERCC4, CTD-2554C21.2, SLC60A2, RRN3P1, BMPR1A, ZNF841, CTD-2311M21.2, MAGI2, SPEF2, ZNF19, ZDHHC15, ZNF440, FAM221A, THAP6, ZNF649, AP000769.1, ZNF615, ZNF322, TRIM72, N4BP2, DLEU1,
ZNF432, ABCC9, ERCC6L2, FGF13, ZNF585A, TERF1, ZNF430, CLVS2, ZNF70, NHLRC2, ZNF780B, TAF1, EFCAB11, RP11-286N22.8, RPAP2, RP11-815J4.6, AC156455.2, ZNF577, ZNF713, ZNF91, UBXN8, RP11-646I6.3, PMM2, DTWD1, DCDC1,
ZNF225, ABCA9, MTO1, INO80D, ZNF568, ZNF638, R3HDM2, PHC3, RP11-586D19.1, USP3, NWD1, SCAF11, ZNF583, ZNF587, ZNF519, CECR7, ZNF562, ADAM32, TFDP2, TTBK2, PM20D2, KCNJ13, WDPCP, B4GALNT2, ZNF594,
ZKSCAN1, DUSP19, ABCA6, AAMDC, FBXL20, ZNF774, HOOK3, RP11-308D16.2, SLC28A2, ZNF233, CYP17A1, ZNF8, ATF7IP, OR7E47P, NOPCHAP1, FAM153CP, CHST12, AC002429.5, RP11-226E21.4, NKAPP1, ZNF160, CCDC125, ZNF667, NPAP1, PPP2R2B,
MGAT4C, RBM47, ASPA, MIPOL1, HERC1, ZNF586, APELA, BMS1P2, FOXN3, ZNF704, BRWD1, RP11-307A17.2, EIF2AK2, PDE3B, POU5F2, KPNA5, SUGT1P3, ATP6V0A2, CLN5, ACSM3, WDFY3, CACNA1A, FSIP2, RP11-849H4.2, ZNF462

Transcription factor: ZNF813 (zinc finger protein 813)
